GO term: aorta morphogenesis
Species: Gallus gallus
Database: Gene Ontology annotations
Description: The process in which the anatomical structures of an aorta are generated and organized. An aorta is an artery that carries blood from the heart to other parts of the body.
Identifier: GO:0035909
Parent terms: is a artery morphogenesis; part of aorta development
Child terms with annotated genes: ascending aorta morphogenesis (3); dorsal aorta morphogenesis (3); aorta smooth muscle tissue morphogenesis (2)
Aspect: biological process
Evidence codes: IEA electronic annotation

Genes annotated directly: involved in, IEA (4):
- TBX2 (T-box transcription factor 2)
- PDGFRB (platelet derived growth factor receptor beta)
- JAG1 (jagged canonical Notch ligand 1)
- HES1 (hes family bHLH transcription factor 1)

Further genes annotated to more specific terms (7):
A0A8V0XY91, BMPR1A, DLL4, MYLK, PROX1, RBPJ, TGFB2
